# thick tail

Organism: Mus musculus (genes given as human orthologs)
Source: Harmonizome dataset MPO Gene-Phenotype Associations
Set type: phenotype
Association: gene-phenotype associations from phenotyping studies of knockout mice
Measurement: association by various assays depending on phenotype

a tail with a greater diameter than normal (Mammalian Phenotype Ontology, MP_0000588)

Genes (9):
ARSB, PTCH1, GUSB, LRIG1, HOXB13, NPR2, FGF3, NKX3-2, PAPSS2

Link: http://www.informatics.jax.org/searches/Phat.cgi?id=MP:0000588
